Gene list: membrane depolarization during action potential (GO:0086010)
Species: Danio rerio
Database: FishEnrichr library GO Biological Process 2018
Set type: genes annotated to a Gene Ontology biological process

Genes (11):
- cacna1g (calcium voltage-gated channel subunit alpha1 G)
- cacna1ha (calcium voltage-gated channel subunit alpha1 Ha)
- cacna1hb (calcium voltage-gated channel subunit alpha1 Hb)
- cacna1ia (calcium voltage-gated channel subunit alpha1 Ia)
- scn12aa (sodium channel, voltage gated, type XII, alpha a)
- scn1laa (sodium channel, voltage-gated, type I-like, alpha)
- scn1lab (sodium channel, voltage-gated, type I like, alpha b)
- scn4aa (sodium channel, voltage-gated, type IV, alpha, a)
- scn4ab (sodium channel, voltage-gated, type IV, alpha, b)
- scn8aa (sodium channel, voltage gated, type VIII, alpha subunit a)
- scn8ab (sodium channel, voltage gated, type VIII, alpha subunit b)
